Organism: Gallus gallus
Source: miRDB v6.0
Method: targets predicted by MirTarget, scored from 50 to 100; a score above 80 is most likely real

Predicted targets, score 80 to 90 (39):
- A4GALT (alpha 1,4-galactosyltransferase)
- ASXL3 (additional sex combs like 3, transcriptional regulator)
- B3GAT1 (beta-1,3-glucuronyltransferase 1)
- BMF (Bcl2 modifying factor)
- CCDC127 (coiled-coil domain containing 127)
- DAAM2 (dishevelled associated activator of morphogenesis 2)
- DOCK5 (dedicator of cytokinesis 5)
- DYNC1I1 (dynein cytoplasmic 1 intermediate chain 1)
- E2F3 (E2F transcription factor 3)
- FAT3 (FAT atypical cadherin 3)
- GABRG2 (gamma-aminobutyric acid type A receptor gamma2 subunit)
- GALNTL6 (polypeptide N-acetylgalactosaminyltransferase-like 6)
- GAS7 (growth arrest specific 7)
- HAO1 (hydroxyacid oxidase 1)
- HES1 (hes family bHLH transcription factor 1)
- HHLA2 (HHLA2 member of B7 family)
- IGF2R (insulin like growth factor 2 receptor)
- ILF2 (interleukin enhancer binding factor 2)
- ING4 (inhibitor of growth family member 4)
- KDM4B (lysine demethylase 4B)
- KIF1B (kinesin family member 1B)
- LOC768477 (uncharacterized LOC768477)
- MAGT1 (magnesium transporter 1)
- MATN4 (matrilin 4)
- MPRIP (myosin phosphatase Rho interacting protein)
- NECAP1 (NECAP endocytosis associated 1)
- NUAK1 (NUAK family kinase 1)
- PLEKHD1 (pleckstrin homology and coiled-coil domain containing D1)
- PROM1 (prominin 1)
- SEPTIN9 (septin 9)
- SH2D3C (SH2 domain containing 3C)
- SLC35G1 (solute carrier family 35 member G1)
- STRBP (spermatid perinuclear RNA binding protein)
- TBLX1 (transducin beta like X1)
- TMEM164 (transmembrane protein 164)
- TOLLIP (toll interacting protein)
- TPPP (tubulin polymerization promoting protein)
- USP15 (ubiquitin specific peptidase 15)
- ZBTB46 (zinc finger and BTB domain containing 46)

Predicted targets, score 90 to 100 (9):
KDM5B, TGFA, PKNOX2, SCD, TSKU, RPL37A, OVAL, NKX3-2, TLDC1

Transcript models since retired from RefSeq, score 80 or more (40):
XM_015283480, XM_015287565, XM_004935074, XM_421181, XM_015278293, XM_015297927, XM_015280412, XM_015287564, XM_015287560, XM_015287588, XM_015280413, XM_015294406, XM_015297933, XM_004945922, XM_015279761, XM_015286067, XM_015279842, XM_015297936, XM_015294396, XM_015297926, XM_015282166, XM_004945923, XM_415449, XM_015279853, XM_015290446,
XM_015296610, XM_015297928, XM_015298482, XM_015296612, XM_015279861, XM_015293359, XM_015275284, XM_015285750, XM_015297923, XM_015297934, XM_015286808, XM_015287963, XM_015296607, XM_015286809, XM_015279849

microRNA: gga-miR-7456-3p
